Gene set: FCP1-associated protein complex
Species: Homo sapiens
Database: Harmonizome dataset CORUM Protein Complexes
Link: http://mips.helmholtz-muenchen.de/genre/proj/corum/complexdetails.html?id=810
Set type: protein complex
Association: protein-protein complex associations from curated complexes
Measurement: association by literature curation

Genes (7):
- ERH (ERH mRNA splicing and mitosis factor)
- CTDP1 (CTD phosphatase 1)
- WDR77 (WD repeat domain 77)
- GTF2F1 (general transcription factor IIF subunit 1)
- POLR2B (RNA polymerase II subunit B)
- PRMT5 (protein arginine methyltransferase 5)
- STK38 (serine/threonine kinase 38)
